tRNA (guanine) methyltransferase activity
Homo sapiens, Harmonizome dataset GO Molecular Function Annotations 2023

Catalysis of the reaction: S-adenosyl-L-methionine + tRNA = S-adenosyl-L-homocysteine + tRNA containing methylguanine. (Gene Ontology, GO_0016423)

Link: http://amigo.geneontology.org/amigo/term/GO:0016423
Set type: molecular function
Association: gene-molecular function associations from curated gene annotations
Measurement: association by literature curation

Genes (12):
METTL1, TRMT1, TRMT5, TRMT10B, TRMT10C, THUMPD3, THUMPD2, TRMT11, TRMT1L, TARBP1, FTSJ1, TRMT10A
